Organism: Mus musculus
Source: MSigDB 2026.2.Mm, GO biological process

Members (34):
Nfkbiz, Irf1, Il4ra, Ascl2, Tnfsf4, Stat6, Anxa1, Il18r1, Il27, Ccr2, Mtor, Hmgb1, Ccl19, Spn, Jak3, Tmem98, Relb, Tbx21, Il4, Il12a, Jak2, Il10, Socs5, Hlx, Il12rb2,
Sema4a, Cracr2a, Ripk2, Gadd45g, Il12rb1, Stat4, Ccr7, Il12b, Lef1

Gene set: GOBP_T_HELPER_1_CELL_DIFFERENTIATION
T-helper 1 cell differentiation
Exact source: GO:0045063
